Organism: Homo sapiens
Source: Harmonizome dataset GeneRIF Biological Term Annotations
Set type: biological term
Association: gene-biological term associations from literature-supported statements describing functions of genes
Measurement: association by literature curation

Genes (11):
BCL2L11, DNAJB1, E2F1, HSPA4, IL6, MMP1, MMP3, PRKCA, TARDBP, TEK, TRPV1

Set: shockinduced
